Organism: Xenopus laevis
Source: Alliance of Genome Resources disease annotations
Evidence codes: IEA electronic annotation

Associated genes (1):
- fars2.L (phenylalanyl-tRNA synthetase 2, mitochondrial L homeolog): implicated via orthology, IEA based on FARS2 (Hsa)

Disease: combined oxidative phosphorylation deficiency 14
A combined oxidative phosphorylation deficiency characterized by neonatal onset of global developmental delay, refractory seizures, and lactic acidosis that has material basis in homozygous or compound heterozygous mutation in the FARS2 gene on chromosome 6p25.1.
Identifier: DOID:0111477
Synonyms: COMBINED OXIDATIVE PHOSPHORYLATION DEFECT TYPE 14; COXPD14
Parent terms: is a autosomal recessive disease; is a combined oxidative phosphorylation deficiency
